Organism: Mus musculus
Source: miEAA, GO Annotations indirect mature

microRNAs (8):
mmu-miR-15a-5p, mmu-miR-1a-3p, mmu-miR-206-3p, mmu-miR-466d-5p, mmu-miR-466i-5p, mmu-miR-466k, mmu-miR-466l-5p, mmu-miR-653-5p

microRNA set: glandular epithelial cell development (GO:0002068)
